Organism: Homo sapiens
Source: singleCellBase
Tissue: Embryoid body

Markers, PMID 30827876 (2):
- IGFBP5 (insulin like growth factor binding protein 5)
- PODXL (podocalyxin like)

Markers, PMID 30827876 (43):
ATP5MC2, CCNI, CIRBP, COL2A1, COMMD6, COTL1, CRABP1, CSRP2, DLK1, EIF3E, EIF3F, EIF3H, EIF3L, EIF4A2, ERGIC3, ESD, FABP7, FGF8, FRZB, IGFBP2, IGFBP5, KDELR1, MALAT1, MEST, NNAT,
NPC2, PCBP2, PFDN5, PLP1, PMEL, PRSS23, PTN, RPL5, RPL6, SAT1, SIX3, SLC25A3, SOX3, TPBG, TTYH1, TUBA1A, VIM, ZNF436-AS1

Cell type: Epithelial cells, Embryoid body
Subtypes: Epithelial progenitors
Papers: Single-Cell RNA Sequencing of Human Embryonic Stem Cell Differentiation Delineates Adverse Effects of Nicotine on Embryonic Development
